# CAAGCGG

Organism: Mus musculus
Source: miEAA, miRBase Seed family mature

microRNAs (1):
- mmu-miR-3067-3p
